Organism: Homo sapiens
Source: ChEA3 tissue library, endocrine glands
Content: genes co-expressed with the factor in samples of this tissue

Co-expressed genes (300):
EFCAB3, STARD9, IL16, AKNA, ETF1P2, ZFPM2, TOP3A, CES3, GABPB1, HMGN2P17, STK17B, ADAM28, FMNL3, SAMTOR, LDLRAD3, SMG1, ZNF841, BTLA, STK17A, FRRS1, LY9, EPC1, MTSS2, P2RX5, SBNO1,
SEC16A, RP11-203M5.6, RIOK3, KDM5B, RP5-864K19.6, CBFA2T2, ZNF846, AC107983.4, AGO4, RNF114, CNTRL, SNX29P2, MAGI2, KMT2A, SLC16A4, PIAS4, RP11-231P20.2, FOXN2, CDC34, RP11-507M3.1, PTPRC, MED17, NFKBID, ZNF543, IKZF1,
FGF5, ARHGAP4, DBF4, DBF4B, MYCBP, DDX6, NPAP1P4, NBPF19, SMG1P3, GPN2, B4GALT3, BRWD1, TDRD3, INO80, UBR4, RUBCN, GPR174, ZNF791, TTC28, CILP2, RGPD8, ERCC1, ATP2A3, ARHGAP30, RP11-444E17.6,
ZNF669, SIRT1, SLC5A10, COLEC12, FBXW7, RBBP5, NSD3, RP1-278E11.3, CHD2, LINGO3, AC138744.2, SOCS5P4, SETD2, RP11-1070B7.3, TFPT, AC063976.7, RP11-142L4.3, ZKSCAN5, PRLHR, CYP3A4, RP11-748H22.1, P2RY10, RP11-577N1.2, CBL, FGF4,
APC, RP5-972B16.2, DELEC1, PMCHL2, RDH5, DPY19L1P1, MIMS1, CR2, POM121L7P, PUM1, RPL10AP1, CLDN19, NAPSB, MYSM1, FCAR, AC145141.1, OVGP1, SMG1P1, ZFYVE26, AC023491.2, CTD-2576F9.1, TET3, HMGN2P7, AC068137.13, STARD8,
ZNF654, RAB26, MARK2P8, PANK2, TBC1D10C, MEI1, STK10, MAP4K1, DOCK2, SLAMF6, AC110926.4, ASH1L, RP11-613M10.8, FTH1P2, RP11-402J7.2, RPUSD2, PPM1D, NFKBIB, TMEM236, EIF3CL, TFAP2E, AC018738.2, PIK3CG, UBASH3A, PEAK1,
RP11-220D10.1, FCMR, CCR7, CREBRF, TRIM22, MYLK3, HBZ, ZAP70, SH3BP2, SIT1, ZNF335, ZNF831, YY1AP1, KRTAP9-6, LEAP2, RELT, FBLN7, PDE7A, PA2G4P2, S1PR4, RHOH, WDFY4, NBPF9, KLRD1, DLX2,
COA7, R3HDM4, CENPUP2, FLJ42102, ZNF100, CCR2, ZNF207, MYCBPAP, SLC47A2, RP11-166B2.1, ANKRD10, ASS1P1, ADAM20, GALR2, MED9, LRTM3, ATF7IP, ITGA4, RBM15, HLA-DQA1, KANSL1, GAPT, MS4A1, RP11-438J1.1, NUP98,
SETDB1, RLF, RP11-507K12.1, MTND6P22, SLC60A2, FUBP1, ZNF233, MORC4, AGO3, SNX30, ETS1, WDR49, CTD-2540L5.9, TMEM14EP, CTD-2179L22.1, STYX, MIA, RPL6P27, MIER1, DOCK11, LCK, ZNF646, RP11-74M13.4, RPS5, TRAJ3,
CDHR5, CELF1, SON, SPRING1, PPT1, GEM, HECA, RP11-320L11.2, TPTE2P2, RAPGEF6, ASB11, PHB2, DIDO1, RBM19, DNHD1, AKAP17BP, ZNF460, TET2, ZNF721, IL6R, PDZK1IP1, TSC1, KBTBD8, IGHJ3P, ZNF611,
RP11-14I17.1, ZHX2, KRT18P4, SPATA31F1, MTRFR, ZNF136, FAM241A, PPP1R15A, BNIP3P41, WNT7A, SPINK1, AP000936.1, DDX51, SPG21, ZNF566, RPL12P38, CATSPERH, SMG1P5, HAUS2, NCOA3, RP11-69H7.2, MED13, ANKHD1, UHRF2, NOTCH2NLA,
ZNF264, MARK2P17, RP11-557J10.3, ADCY7, GALNT6, IL10RA, REL, GATAD2B, SIK3, PAXBP1, CXCR6, SNX8, RPS20P22, SS18L1, RNF115, NCBP3, BLOC1S6, ADCY10, FYB2, MTND5P26, TNFRSF1B, SOCS5, NEDD4, PPP1R15B, DPPA2P2

Transcription factor: TCF7 (transcription factor 7)
